Disease: thrombocytopenia
Species: Xenopus tropicalis
Database: Alliance of Genome Resources disease annotations
Description: A blood platelet disease that is characterized by low a platelet count in the blood.
Identifier: DOID:1588
Synonyms: thrombocytopenias; thrombopenia; thrombopenias
Parent terms: is a blood platelet disease
Child terms with annotated genes: MYH-9 related disease (3); congenital disorder of glycosylation Ix (1); congenital amegakaryocytic thrombocytopenia (2); platelet-type bleeding disorder 17 (1); platelet-type bleeding disorder 15 (1); IVIC syndrome (1); Jacobsen Syndrome (3); X-linked thrombocytopenia with beta-thalassemia (1); acquired thrombocytopenia (15); thrombocytopenia-absent radius syndrome (1); thrombocytopenia due to platelet alloimmunization (5); Thrombotic Microangiopathies (48); Isolated Macrothrombocytopenia (8)
Evidence codes: IEA electronic annotation

Associated genes (77):
- actb (actin, beta): implicated via orthology, IEA based on ACTB (Hsa)
- adamts13 (ADAM metallopeptidase with thrombospondin type 1 motif 13): implicated via orthology, IEA based on Adamts13 (Rno); IEA based on ADAMTS13 (Hsa)
- brip1 (BRCA1 interacting DNA helicase 1): implicated via orthology, IEA based on BRIP1 (Hsa)
- c3 (complement C3): implicated via orthology, IEA based on C3 (Rno)
- cfh (complement factor H): implicated via orthology, IEA based on CFH (Hsa)
- cfi (complement factor I): implicated via orthology, IEA based on CFI (Hsa)
- cpb2 (carboxypeptidase B2): implicated via orthology, IEA based on CPB2 (Hsa)
- cycs (cytochrome c, somatic): implicated via orthology, IEA based on CYC1 (Sce), CYCS (Hsa)
- cyct (cytochrome c, testis): implicated via orthology, IEA based on CYC1 (Sce), CYCS (Hsa)
- dbr1 (debranching RNA lariats 1): implicated via orthology, IEA based on DBR1 (Hsa)
- etv6 (ETS variant transcription factor 6): implicated via orthology, IEA based on ETV6 (Hsa)
- f3 (coagulation factor III (thromboplastin, tissue factor)): implicated via orthology, IEA based on F3 (Hsa)
- f7 (coagulation factor 7 (serum prothrombin conversion accelerator)): implicated via orthology, IEA based on F7 (Hsa)
- fcgr1 (Fc receptor, IgG, high affinity I): implicated via orthology, IEA based on FCGR2A (Hsa)
- fcrla (high affinity immunoglobulin gamma Fc receptor I): implicated via orthology, IEA based on FCGR2A (Hsa)
- fcrlb (Fc receptor like B): implicated via orthology, IEA based on FCGR2A (Hsa)
- fga (fibrinogen alpha chain): implicated via orthology, IEA based on Fga (Rno)
- fgg (fibrinogen gamma chain): marker via orthology, IEA based on FGG (Hsa)
- fli1 (Fli-1 proto-oncogene, ETS transcription factor): implicated via orthology, IEA based on FLI1 (Hsa)
- fyb1 (FYN binding protein 1): implicated via orthology, IEA based on FYB1 (Hsa)
- gale (UDP-galactose-4-epimerase): implicated via orthology, IEA based on GAL10 (Sce), GALE (Hsa)
- gata1 (GATA binding protein 1): implicated via orthology, IEA based on GATA1 (Hsa), Gata1 (Mmu)
- gne (glucosamine (UDP-N-acetyl)-2-epimerase/N-acetylmannosamine kinase): implicated via orthology, IEA based on GNE (Hsa)
- ifnl3 (interferon lambda 3 gene 1): implicated via orthology, IEA based on IFNL3 (Hsa)
- ifnl3.4 (interferon lambda 3 gene 4): implicated via orthology, IEA based on IFNL3 (Hsa)
- ikzf5 (IKAROS family zinc finger 5): implicated via orthology, IEA based on IKZF5 (Hsa)
- il10 (interleukin 10): implicated via orthology, IEA based on IL10 (Hsa) | marker via orthology, IEA based on IL10 (Hsa)
- il1b (interleukin 1 beta): implicated via orthology, IEA based on IL1B (Hsa)
- il6 (interleukin 6): marker via orthology, IEA based on IL6 (Hsa)
- itga2 (integrin subunit alpha 2): implicated via orthology, IEA based on ITGA2 (Hsa)
- itga2b (integrin subunit alpha 2b): implicated via orthology, IEA based on ITGA2B (Hsa)
- itgb3 (integrin subunit beta 3): implicated via orthology, IEA based on ITGB3 (Hsa)
- itpa (inosine triphosphatase): implicated via orthology, IEA based on ITPA (Hsa)
- LOC100491968 (complement C3): implicated via orthology, IEA based on C3 (Rno)
- LOC100492134 (complement C3): implicated via orthology, IEA based on C3 (Rno)
- LOC100492966 (A.superbus venom factor 1): implicated via orthology, IEA based on C3 (Rno)
- LOC100494132 (Fc receptor-like protein 6): implicated via orthology, IEA based on FCGR2A (Hsa)
- LOC100494460 (Fc receptor-like protein 2): implicated via orthology, IEA based on FCGR2A (Hsa)
- LOC100497157 (tubulin alpha-1A chain): implicated via orthology, IEA based on TUB1 (Sce), TUB3 (Sce)
- LOC100497496 (coagulation factor XIII B chain): implicated via orthology, IEA based on CFH (Hsa)
- LOC100497762 (complement C3): implicated via orthology, IEA based on C3 (Rno)
- LOC100497914 (complement C3): implicated via orthology, IEA based on C3 (Rno)
- LOC101734074 (interferon lambda-3): implicated via orthology, IEA based on IFNL3 (Hsa)
- LOC101734099 (complement C3): implicated via orthology, IEA based on C3 (Rno)
- LOC101734942 (receptor-type tyrosine-protein phosphatase beta-like): implicated via orthology, IEA based on PTPRJ (Hsa), ptprja (Dre)
- LOC105946938 (interleukin-1 beta-like): implicated via orthology, IEA based on IL1B (Hsa)
- LOC108646250 (complement C3): implicated via orthology, IEA based on C3 (Rno)
- LOC116406858 (high affinity immunoglobulin gamma Fc receptor I-like): implicated via orthology, IEA based on FCGR2A (Hsa)
- LOC116406860 (Fc receptor-like protein 3): implicated via orthology, IEA based on FCGR2A (Hsa)
- mastl (microtubule associated serine/threonine kinase like): implicated via orthology, IEA based on MASTL (Hsa)
- mbl2 (mannose binding lectin 2): implicated via orthology, IEA based on MBL2 (Hsa)
- mpl (MPL proto-oncogene, thrombopoietin receptor): marker via orthology, IEA based on Mpl (Rno) | implicated via orthology, IEA based on MPL (Hsa)
- mthfr (methylenetetrahydrofolate reductase (NAD(P)H)): implicated via orthology, IEA based on MTHFR (Hsa)
- myh9 (myosin heavy chain 9): implicated via orthology, IEA based on MYH9 (Hsa)
- nos2 (nitric oxide synthase 2): marker via orthology, IEA based on Nos2 (Rno)
- nos3 (nitric oxide synthase 3): marker via orthology, IEA based on Nos3 (Rno)
- rap1b (RAP1B, member of RAS oncogene family): implicated via orthology, IEA based on RAP1B (Hsa)
- src (SRC proto-oncogene, non-receptor tyrosine kinase): implicated via orthology, IEA based on SRC (Hsa)
- svep1l (sushi, von Willebrand factor type A, EGF and pentraxin domain containing 1 like): implicated via orthology, IEA based on CFH (Hsa)
- tbxa2r (thromboxane A2 receptor): implicated via orthology, IEA based on Tbxa2r (Rno)
- thpo (thrombopoietin): implicated via orthology, IEA based on THPO (Hsa), thpo (Dre)
- tnf (tumor necrosis factor): implicated via orthology, IEA based on TNF (Hsa) | marker via orthology, IEA based on TNF (Hsa)
- tuba1al (tubulin alpha 1a like): implicated via orthology, IEA based on TUB1 (Sce), TUB3 (Sce)
- tuba1b (tubulin alpha 1b): implicated via orthology, IEA based on TUB1 (Sce), TUB3 (Sce)
- tuba1c (tubulin alpha 1c): implicated via orthology, IEA based on TUB1 (Sce), TUB3 (Sce)
- tuba1cl (tubulin alpha 1c like gene 1): implicated via orthology, IEA based on TUB1 (Sce), TUB3 (Sce)
- tuba1cl.3 (tubulin alpha 1c like, gene 3): implicated via orthology, IEA based on TUB1 (Sce), TUB3 (Sce)
- tuba1l (tubulin alpha 1 like): implicated via orthology, IEA based on TUB1 (Sce), TUB3 (Sce)
- tuba4a (tubulin alpha 4a): implicated via orthology, IEA based on TUB1 (Sce), TUB3 (Sce)
- tuba5 (tubulin alpha 5): implicated via orthology, IEA based on TUB1 (Sce), TUB3 (Sce)
- tuba8 (tubulin alpha 8): implicated via orthology, IEA based on TUB1 (Sce)
- tubal3 (tubulin alpha like 3 gene 1): implicated via orthology, IEA based on TUB3 (Sce)
- vwf (von Willebrand factor): marker via orthology, IEA based on VWF (Hsa)
- was (WASP actin nucleation promoting factor): implicated via orthology, IEA based on WAS (Hsa)
- XB5960289 (provisional ortholog of Fc receptor like 4): implicated via orthology, IEA based on FCGR2A (Hsa)
- xilr1 (Ig-like receptor 1): marker via orthology, IEA based on GP6 (Hsa)
- zrsr2 (zinc finger (CCCH type), RNA binding motif and serine/arginine rich 2): implicated via orthology, IEA based on ZRSR2 (Hsa)

Further genes annotated to more specific terms (44):
- abcc2 (ATP binding cassette subfamily C member 2)
- actn1 (actinin alpha 1)
- alb (albumin)
- c1galt1c1 (C1GALT1 specific chaperone 1)
- cd36 (CD36 molecule (CD36 blood group))
- cd36l (CD36 molecule (thrombospondin receptor)-like)
- cd40 (CD40 molecule, TNF receptor superfamily member 5)
- cd40lg (CD40 ligand (TNF superfamily, member 5, hyper-IgM syndrome))
- cd86 (T-lymphocyte activation antigen CD86)
- cfb (complement factor B)
- cfhr5 (complement factor H related 5)
- dnmt3a (DNA (cytosine-5-)-methyltransferase 3 alpha)
- dpyd (dihydropyrimidine dehydrogenase)
- f2 (coagulation factor II, thrombin)
- fas (Fas cell surface death receptor)
- fez1 (fasciculation and elongation protein zeta 1)
- fez2 (fasciculation and elongation protein zeta 2 (zygin II))
- gfi1b (growth factor independent 1B transcription repressor)
- gstm1 (glutathione S-transferase mu 1)
- il18 (interleukin 18 gene 1)
- jam3 (junctional adhesion molecule 3)
- LOC100493774 (myosin-10)
- LOC100496716 (interleukin-18)
- LOC100497748 (thrombomodulin)
- LOC100497957 (coagulation factor XIII B chain)
- mhc2-dab (major histocompatibility complex, class II, DA beta)
- myh11 (myosin heavy chain 11)
- pecam1 (platelet and endothelial cell adhesion molecule 1)
- pla2g7 (phospholipase A2 group VII)
- plat (plasminogen activator, tissue)
- proc (protein C, inactivator of coagulation factors Va and VIIIa)
- ptpn22 (protein tyrosine phosphatase non-receptor type 22)
- rbm8a (RNA binding motif protein 8A)
- sall4 (spalt-like transcription factor 4)
- stt3b (STT3B, catalytic subunit of the oligosaccharyltransferase complex)
- tgfb1 (transforming growth factor beta 1)
- thbd (thrombomodulin)
- tubb (tubulin beta class I)
- tubb1 (tubulin beta 1 class VI)
- tubb2b (tubulin beta 2B class IIb)
- tubb3 (tubulin beta 3 class III)
- tubb4a (tubulin beta 4A class IVa)
- tubb4b (tubulin beta 4B class IVb)
- tubb6 (tubulin beta 6 class V)
